# ECE1-AS1

Organism: Homo sapiens
Source: Enrichr library lncHUB lncRNA Co-Expression
Set type: genes whose expression correlates most with the named gene across public RNA-seq samples
Resource: https://amp.pharm.mssm.edu/lnchub/

Genes (100):
- LAX1 (lymphocyte transmembrane adaptor 1)
- FCRL3 (Fc receptor like 3)
- CD79A (CD79a molecule)
- TNRC6B (trinucleotide repeat containing adaptor 6B)
- CD48 (CD48 molecule)
- POU2AF1 (POU class 2 homeobox associating factor 1)
- TLR10 (toll like receptor 10)
- GCSAM (germinal center associated signaling and motility)
- PLA2G2D (phospholipase A2 group IID)
- GPR18 (G protein-coupled receptor 18)
- ARHGAP25 (Rho GTPase activating protein 25)
- FCER2 (Fc epsilon receptor II)
- CD72 (CD72 molecule)
- PARP15 (poly(ADP-ribose) polymerase family member 15)
- NIBAN3 (niban apoptosis regulator 3)
- MS4A1 (membrane spanning 4-domains A1)
- GP1BA (glycoprotein Ib platelet subunit alpha)
- TBC1D10C (TBC1 domain family member 10C)
- FCMR (Fc mu receptor)
- BTK (Bruton tyrosine kinase)
- ZNF831 (zinc finger protein 831)
- CYTIP (cytohesin 1 interacting protein)
- IKZF3 (IKAROS family zinc finger 3)
- MEF2B (myocyte enhancer factor 2B)
- IL21R (interleukin 21 receptor)
- CD79B (CD79b molecule)
- JAK3 (Janus kinase 3)
- CD27 (CD27 molecule)
- MAP4K1 (mitogen-activated protein kinase kinase kinase kinase 1)
- WAS (WASP actin nucleation promoting factor)
- RHOH (ras homolog family member H)
- OCLM
- NLRC3 (NLR family CARD domain containing 3)
- CD22 (CD22 molecule)
- BORCS8-MEF2B (BORCS8-MEF2B readthrough)
- FCRL5 (Fc receptor like 5)
- STK4 (serine/threonine kinase 4)
- PCED1B (PC-esterase domain containing 1B)
- GMIP (GEM interacting protein)
- CD80 (CD80 molecule)
- TNFRSF13C (TNF receptor superfamily member 13C)
- WDFY4 (WDFY family member 4)
- NFKBID (NFKB inhibitor delta)
- NCF1 (neutrophil cytosolic factor 1)
- KBTBD8 (kelch repeat and BTB domain containing 8)
- SLFN12L (schlafen family member 12 like)
- HCLS1 (hematopoietic cell-specific Lyn substrate 1)
- ZNF101 (zinc finger protein 101)
- ACAP1 (ArfGAP with coiled-coil, ankyrin repeat and PH domains 1)
- GPR132 (G protein-coupled receptor 132)
- RAC2 (Rac family small GTPase 2)
- SPDYE2 (speedy/RINGO cell cycle regulator family member E2)
- CSK (C-terminal Src kinase)
- LY9 (lymphocyte antigen 9)
- ANKRD36B (ankyrin repeat domain 36B)
- CD53 (CD53 molecule)
- BLK (BLK proto-oncogene, Src family tyrosine kinase)
- LPXN (leupaxin)
- VAV1 (vav guanine nucleotide exchange factor 1)
- PBOV1 (prostate and breast cancer overexpressed 1)
- POU2F2 (POU class 2 homeobox 2)
- CD226 (CD226 molecule)
- SP140 (SP140 nuclear body protein)
- CLEC2D (C-type lectin domain family 2 member D)
- CCR4 (C-C motif chemokine receptor 4)
- SASH3 (SAM and SH3 domain containing 3)
- CNR2 (cannabinoid receptor 2)
- PAX5 (paired box 5)
- CORO1A (coronin 1A)
- PTPRCAP (protein tyrosine phosphatase receptor type C associated protein)
- LIMD2 (LIM domain containing 2)
- SPDYE2B (speedy/RINGO cell cycle regulator family member E2B)
- P2RY10 (P2Y receptor family member 10)
- CLEC17A (C-type lectin domain containing 17A)
- CD83 (CD83 molecule)
- ARHGAP30 (Rho GTPase activating protein 30)
- KLHL6 (kelch like family member 6)
- FCRL1 (Fc receptor like 1)
- TIGIT (T cell immunoreceptor with Ig and ITIM domains)
- CD37 (CD37 molecule)
- IL16 (interleukin 16)
- PTPN6 (protein tyrosine phosphatase non-receptor type 6)
- SPATA31G1 (SPATA31 subfamily G member 1)
- PRDM15 (PR/SET domain 15)
- LTA (lymphotoxin alpha)
- P2RX5 (purinergic receptor P2X 5)
- VPREB3 (V-set pre-B cell surrogate light chain 3)
- HLA-DOB (major histocompatibility complex, class II, DO beta)
- RBM15 (RNA binding motif protein 15)
- SLAMF6 (SLAM family member 6)
- TLR9 (toll like receptor 9)
- SHISAL2A (shisa like 2A)
- RASAL3 (RAS protein activator like 3)
- CXCR5 (C-X-C motif chemokine receptor 5)
- TNFRSF13B (TNF receptor superfamily member 13B)
- AKNA (AT-hook transcription factor)
- SCIMP (SLP adaptor and CSK interacting membrane protein)
- IRF8 (interferon regulatory factor 8)
- CD19 (CD19 molecule)
- ZC3H12D (zinc finger CCCH-type containing 12D)
